Organism: Gallus gallus
Source: Gene Ontology annotations
Aspect: molecular function
Evidence codes: IEA electronic annotation

Genes annotated directly: enables, IEA (8):
- PIP5K1A (phosphatidylinositol-4-phosphate 5-kinase type 1 alpha)
- PIK3CB (phosphatidylinositol-4,5-bisphosphate 3-kinase catalytic subunit beta)
- PIP4K2C (phosphatidylinositol-5-phosphate 4-kinase type 2 gamma)
- PIKFYVE
- PIP4K2B (phosphatidylinositol-5-phosphate 4-kinase type 2 beta)
- PIP5K1C (phosphatidylinositol-4-phosphate 5-kinase, type I, gamma)
- PIP5K1B (phosphatidylinositol-4-phosphate 5-kinase type 1 beta)
- PIP4K2A (phosphatidylinositol-5-phosphate 4-kinase type 2 alpha)

Further genes annotated to more specific terms (13):
- PIK3R6 (phosphoinositide-3-kinase regulatory subunit 6)
- PI4KA
- PIK3C2B (phosphatidylinositol-4-phosphate 3-kinase catalytic subunit type 2 beta)
- PI4K2B
- PI4K2A
- PIK3C2G (phosphatidylinositol-4-phosphate 3-kinase catalytic subunit type 2 gamma)
- ATM
- PIK3CG (phosphatidylinositol-4,5-bisphosphate 3-kinase catalytic subunit gamma)
- PIK3CD (phosphatidylinositol-4,5-bisphosphate 3-kinase catalytic subunit delta)
- PIK3C3
- PI4KB
- PIK3C2A (phosphatidylinositol-4-phosphate 3-kinase catalytic subunit type 2 alpha)
- PIK3CA (phosphatidylinositol-4,5-bisphosphate 3-kinase catalytic subunit alpha)

GO term: phosphatidylinositol kinase activity
Catalysis of the reaction: ATP + a phosphatidylinositol = ADP + a phosphatidylinositol phosphate.
Identifier: GO:0052742
Synonyms: 1-phosphatidylinositol kinase activity
Parent terms: is a lipid kinase activity; is a phosphotransferase activity, alcohol group as acceptor
Child terms with annotated genes: 1-phosphatidylinositol-3-phosphate 5-kinase activity (1); 1-phosphatidylinositol 4-kinase activity (4); 1-phosphatidylinositol-3-kinase activity (9); 1-phosphatidylinositol-4-phosphate 5-kinase activity (5); 1-phosphatidylinositol-5-phosphate 4-kinase activity (3); 1-phosphatidylinositol-4-phosphate 3-kinase activity (5); 1-phosphatidylinositol-4,5-bisphosphate 3-kinase activity (6); 1-phosphatidylinositol-5-kinase activity (1)
